DNAJB14 (Homo sapiens): relations recorded in curated interaction databases

DNAJB14 interacts with APP (BioGRID) [PMID 21832049]; BAG2 (BioGRID) [PMID 33957083]; BAG5 (BioGRID) [PMID 33957083]; BCAP31 (BioGRID) [PMID 33957083]; CCDC47 (BioGRID) [PMID 35271311]; CFTR (IntAct) [PMID 26618866, 35156780]; DGCR2 (BioGRID) [PMID 33957083]; DNAJB1 (BioGRID) [PMID 33957083]; DNAJB12 (BioGRID) [PMID 33957083]; DNAJC7 (BioGRID) [PMID 33957083]; DNMT1 (BioGRID) [PMID 33957083]; ECEL1 (BioGRID) [PMID 33961781]; ERP29 (BioGRID) [PMID 33957083]; FAM174A (BioGRID) [PMID 33961781]; FAM20C (BioGRID) [PMID 32149426]; FBXW11 (BioGRID) [PMID 25515538]; FOXRED2 (BioGRID) [PMID 33961781]; GANAB (BioGRID) [PMID 33957083]; GPR45 (BioGRID) [PMID 33961781]; GRAMD1A (BioGRID) [PMID 33957083]; GRPEL1 (BioGRID) [PMID 33957083]; HDAC6 (BioGRID) [PMID 33961781]; HSP90B1 (BioGRID) [PMID 33957083]; HSPA1A (BioGRID) [PMID 32687490, 33957083]; HSPA1B (BioGRID) [PMID 32687490, 33957083].
DNAJB14 interacts with HSPA1L (BioGRID) [PMID 33957083]; HSPA2 (BioGRID) [PMID 26344197, 33957083]; HSPA4 (BioGRID) [PMID 33957083]; HSPA7 (BioGRID) [PMID 32687490, 33957083]; HSPA8 (BioGRID) [PMID 23018488, 26344197, 33957083]; HSPA9 (BioGRID) [PMID 26344197]; HYOU1 (BioGRID) [PMID 33957083]; KHK (IntAct/BioGRID) [PMID 28514442, 33961781]; LMAN1 (BioGRID) [PMID 33957083]; LMBR1L (BioGRID) [PMID 31073040]; LRPAP1 (BioGRID) [PMID 33957083]; MAP2K2 (BioGRID) [PMID 33961781]; MARCKSL1 (BioGRID) [PMID 33957083]; NPC1 (BioGRID) [PMID 33144569]; NUP210 (BioGRID) [PMID 33957083]; P4HB (BioGRID) [PMID 33957083]; PDIA3 (BioGRID) [PMID 33957083]; PDIA4 (BioGRID) [PMID 33957083]; PIK3CA (IntAct) [PMID 34591642]; PLD2 (BioGRID) [PMID 35007762]; PLS3 (BioGRID) [PMID 33957083]; PPIB (BioGRID) [PMID 33957083]; PRKCSH (BioGRID) [PMID 33957083]; RIGI (BioGRID) [PMID 32513696]; RIPK4 (IntAct/BioGRID) [PMID 26972000].
DNAJB14 interacts with RPL34 (BioGRID) [PMID 33957083]; RPN1 (BioGRID) [PMID 34079125]; RXRB (IntAct) [PMID 20195357]; SGTA (BioGRID) [PMID 33957083]; SHROOM3 (BioGRID) [PMID 33957083]; SRP14 (BioGRID) [PMID 33957083]; ST13 (BioGRID) [PMID 33957083]; STIP1 (BioGRID) [PMID 33957083]; STUB1 (BioGRID) [PMID 33957083]; TGOLN2 (BioGRID) [PMID 35696571]; TMEM231 (BioGRID) [PMID 33957083]; TTC1 (BioGRID) [PMID 33957083]; TUSC2 (BioGRID) [PMID 33961781]; UQCRC2 (BioGRID) [PMID 33957083]; ZRANB1 (BioGRID) [PMID 35944360].